# newborn respiratory distress syndrome

Organism: Mus musculus
Source: Alliance of Genome Resources disease annotations
Evidence codes: IEA electronic annotation; TAS traceable author statement

A respiratory failure that is characterized by deficiency of the surfactant coating the inner surface of the lungs, by failure of the lungs to expand and contract properly during breathing with resulting collapse, and by the accumulation of a protein-containing film lining the alveoli and their ducts.

Associated genes (20):
- Nkx2-1 (NK2 homeobox 1): implicated via orthology, IEA based on NKX2-1 (Hsa)
- Npsr1 (neuropeptide S receptor 1): implicated via orthology, IEA based on NPSR1 (Hsa)
- Epas1 (endothelial PAS domain protein 1): implicated, TAS (Epas1<tm1Pec>) PMID:12053176
- Sod1 (superoxide dismutase 1, soluble): implicated via orthology, IEA based on SOD1 (Hsa)
- Sftpc (surfactant associated protein C): implicated via orthology, IEA based on SFTPC (Hsa) | marker via orthology, IEA based on SFTPC (Hsa), Sftpc (Rno)
- Scnn1b (sodium channel, nonvoltage-gated 1 beta): marker via orthology, IEA based on SCNN1B (Hsa)
- Sftpd (surfactant associated protein D): implicated via orthology, IEA based on SFTPD (Hsa) | marker via orthology, IEA based on Sftpd (Rno)
- Sftpb (surfactant associated protein B): implicated via orthology, IEA based on SFTPB (Hsa) | marker via orthology, IEA based on SFTPB (Hsa), Sftpb (Rno)
- Adcy9 (adenylate cyclase 9): implicated via orthology, IEA based on ADCY9 (Hsa)
- Icam1 (intercellular adhesion molecule 1): marker via orthology, IEA based on Icam1 (Rno)
- Erf (Ets2 repressor factor): implicated via orthology, IEA based on ERF (Hsa)
- Vegfa (vascular endothelial growth factor A): implicated, TAS (Vegfa<tm1Pec>) PMID:12053176
- Cat (catalase): implicated via orthology, IEA based on CAT (Hsa)
- Ndst1 (N-deacetylase/N-sulfotransferase (heparan glucosaminyl) 1): implicated, TAS (Ndst1<tm1Ekf>) PMID:10852901; TAS (Ndst1<tm1Hgx>) PMID:10664446
- Mbl2 (mannose-binding lectin (protein C) 2): marker via orthology, IEA based on MBL2 (Hsa)
- Abca3 (ATP-binding cassette, sub-family A member 3): implicated via orthology, IEA based on ABCA3 (Hsa)
- Lpcat1 (lysophosphatidylcholine acyltransferase 1): implicated via orthology, IEA based on LPCAT1 (Hsa)
- Sftpa1 (surfactant associated protein A1): marker via orthology, IEA based on Sftpa1 (Rno) | implicated via orthology, IEA based on SFTPA2 (Hsa); IEA based on SFTPA1 (Hsa)
- Hmox1 (heme oxygenase 1): marker via orthology, IEA based on HMOX1 (Hsa)
- Scnn1a (sodium channel, nonvoltage-gated 1 alpha): implicated via orthology, IEA based on SCNN1A (Hsa)

Further genes annotated to more specific terms (2):
- Ighmbp2 (immunoglobulin mu DNA binding protein 2)
- Col2a1 (collagen, type II, alpha 1)

Identifier: DOID:12716
Synonyms: NEONATAL RESPIRATORY DISTRESS; Neonatal Respiratory Distress Syndrome; pulmonary hypoperfusion syndrome of newborn; respiratory distress syndrome of newborn
Parent terms: is a respiratory failure; is a lung disease; is a Premature Infant Diseases
Child terms with annotated genes: autosomal recessive distal hereditary motor neuronopathy 1 (1); Hyaline Membrane Disease (1)
